Toll receptor signaling pathway
Rattus norvegicus, PANTHER Pathway, Enrichment Map gene sets

Identifier: P00054
Note: members projected from human orthologs

Genes (33):
Chuk, Ecsit, Elk1, Ikbkb, Ikbke, Irak1, Irak4, Irf3, Jun, Map2k1, Map2k2, Map2k3, Map3k7, Map3k8, Mapk14, Mapk3, Mapk8, Mapk9, Myd88, Nfkbia, Nfkbie, Tank, Tbk1, Ticam2, Tirap,
Tlr10, Tlr2, Tlr3, Tlr4, Tlr6, Tlr7, Tollip, Traf6
